# GTEx Blood 20-29 vs 50-59

Organism: Homo sapiens
Source: Harmonizome dataset GTEx Tissue-Specific Aging Signatures
Set type: tissue sample
Association: gene-tissue sample associations by differential expression of gene across tissue samples
Measurement: gene expression by RNA-seq

aging signature described by "GTEx [Tissue] [Background Age] vs [Sample Age]" (Genotype Tissue Expression)

Increased expression (7):
SCD5, RGS9, EXT2, F2R, JAG2, SLC38A5, AGAP3

Decreased expression (2):
- C11orf71 (chromosome 11 open reading frame 71)
- ASB1 (ankyrin repeat and SOCS box containing 1)
